Organism: Gallus gallus
Source: miEAA, GO Annotations indirect mature

microRNAs (9):
- gga-miR-9-5p
- gga-miR-130a-3p
- gga-miR-23b-5p
- gga-let-7i
- gga-miR-199-5p
- gga-miR-128-3p
- gga-miR-15b-5p
- gga-miR-1a-3p
- gga-miR-456-3p

microRNA set: regulation of transcription by RNA polymerase II (GO:0006357)
